transaminase activity
Drosophila melanogaster, Gene Ontology annotations

Catalysis of the transfer of an amino group to an acceptor, usually a 2-oxo acid.

Identifier: GO:0008483
Synonyms: aminotransferase activity
Parent terms: is a transferase activity, transferring nitrogenous groups
Child terms with annotated genes: L-ornithine transaminase activity (1); O-phospho-L-serine:2-oxoglutarate transaminase activity (1); L-kynurenine:2-oxoglutarate transaminase activity (2); 4-aminobutyrate:2-oxoglutarate transaminase activity (1); (S)-3-amino-2-methylpropionate:2-oxoglutarate transaminase activity (1); (R)-3-amino-2-methylpropionate:pyruvate transaminase activity (1); L-2-aminoadipate:2-oxoglutarate transaminase activity (1); (2S)-2-aminobutanoate:2-oxoglutarate transaminase activity (1); amino acid transaminase activity (10)
Aspect: molecular function
Evidence codes: IEA electronic annotation

Genes annotated directly: enables, IEA (4):
- Got2 (Glutamate oxaloacetate transaminase 2)
- CG1640 (uncharacterized protein)
- Tat (Tyrosine aminotransferase)
- Got1 (Glutamate oxaloacetate transaminase 1)

Further genes annotated to more specific terms (11):
Agxt, Bcat, CG11241, CG11899, CG6321, Cisd2, Gabat, Gfat1, Gfat2, Kyat, Oat
